cadmium ion transmembrane transport
Caenorhabditis elegans, Gene Ontology annotations

A process in which a cadmium ion is transported from one side of a membrane to the other by means of some agent such as a transporter or pore.

Identifier: GO:0070574
Synonyms: cadmium ion membrane transport; transmembrane cadmium transport
Parent terms: is a cadmium ion transport; is a monoatomic cation transmembrane transport
Aspect: biological process
Evidence codes: IDA direct assay

Genes annotated directly (1):
- hmt-1 (Heavy metal tolerance factor 1): involved in, IDA PMID:15840570
